proton-transporting V-type ATPase complex (GO:0033176)
Caenorhabditis elegans, WormEnrichr library Coexpression Predicted GO Cellular Component 2018

Set type: genes predicted for the term from their co-expression with genes already linked to it

Genes (150):
tmem-135 ctsa-2 unc-82 ptc-3 hpd-1 acox-1.4 hif-1 fshr-1 kgb-1 vha-16 rhr-1 asg-2 D2092.4 lim-9 svh-2 mvk-1 dhs-3 kin-2 mup-4 pkc-2 vha-12 T03G6.3 etfa-1 pan-1 rps-3A
alh-8 nlt-1 lin-18 haf-4 R102.4 dhs-28 mca-2 kin-29 pcp-3 cpr-5 bckd-1B adk-1 gta-1 lec-1 tax-6 irg-8 wah-1 fkh-9 sdha-1 ceh-18 acl-7 bar-1 haf-9 bcat-1 clh-1
ech-5 myo-3 ctsa-3.1 ZC190.4 klp-4 elo-3 vha-14 R07E3.1 gas-1 mans-2 atn-1 pgm-2 hmit-1.3 tba-4 got-1.2 act-5 kin-16 vha-4 vha-5 fut-1 vha-1 glna-2 F56F10.1 csq-1 C18B2.5
unc-96 Y32F6B.1 rpl-11.2 amt-4 best-24 sma-5 fard-1 saeg-1 gcst-1 rig-6 smp-2 mdh-2 rpl-6 mxl-3 C26B9.5 vha-19 C29F3.7 pmt-1 itr-1 dyc-1 nep-22 gldc-1 cal-5 gpa-12 act-1
Y16B4A.2 unc-15 eff-1 tpi-1 pcp-2 F35H10.10 vha-10 cyc-1 tufm-1 gpd-2 eppl-1 egl-15 ifa-1 elo-2 dhp-1 lev-11 asp-3 T10H10.2 pcp-4 maph-1.1 bcf-1 cpz-2 mrp-1 ldp-1 best-14
ifb-2 sulp-7 nep-17 vha-6 twk-8 zyx-1 trak-1 lec-5 rfip-1 exc-15 hphd-1 alp-1 anmt-2 twk-18 myrf-1 Y43E12A.2 C04E12.4 vha-11 asb-2 fozi-1 sams-1 prdh-1 pho-1 deb-1 ifa-4
